# Highly expressed in Mesenchymal stem cell derived spinal cord

Organism: Mus musculus
Source: miEAA, Cellular miRNAome Highly expressed mature

microRNAs (12):
- mmu-miR-22-3p
- mmu-miR-92b-3p
- mmu-miR-92a-3p
- mmu-miR-100-5p
- mmu-miR-127-3p
- mmu-miR-10a-5p
- mmu-miR-191-5p
- mmu-miR-30a-5p
- mmu-miR-125b-5p
- mmu-miR-99b-5p
- mmu-let-7c-5p
- mmu-miR-222-3p
